Organism: Homo sapiens
Source: Harmonizome dataset GeneRIF Biological Term Annotations
Set type: biological term
Association: gene-biological term associations from literature-supported statements describing functions of genes
Measurement: association by literature curation

Genes (35):
CRB3, PIM2, CD44, CALM1, TYK2, RDX, FRMD6, PIM1, EPB41, PIP5K1C, ILK, MPL, PTK2B, JAK2, PTPN3, MYC, MPP1, RAC1, ENTR1, RET, DCC, PTK2, EPB41L4B, JAK3, FRMD7,
FRMD4A, DCAF1, FERMT2, MYLIP, TLN1, NF2, JAK1, LDLR, TLN2, IFNAR1

Set: ferm
